Organism: Homo sapiens
Source: LncTarD

Positively regulated targets (2):
- SIRT1 (sirtuin 1): Coronary artery disease, ceRNA(miR-34a-5p), cell proliferation(+);cell migration(+); PMID 30474870
- VEGFA (vascular endothelial growth factor A): Myocardial ischemia, ceRNA(miR-22), PI3K/AKT/mTOR signaling pathway(+);JAK/STAT3 signaling pathway(+); PMID 31004350

Regulator (lncRNA or gene): C2dat1
